Pulmonary Fibrosis and/or Bone Marrow Failure Syndrome, Telomere-Related, 7
Rattus norvegicus, Rat Genome Database disease ontology annotations

An autosomal dominant disorder characterized by variable manifestations associated with shortened telomeres. Caused by heterozygous mutation in the NAF1 gene on chromosome 4q32.

Identifier: DOID:9005771
Synonyms: NAF1-RELATED CONDITION; PFBMFT7
Parent terms: is a Pulmonary Fibrosis and/or Bone Marrow Failure Syndrome, Telomere-Related
Evidence codes: ISO sequence orthology

Genes annotated directly (1):
- Naf1 (nuclear assembly factor 1 ribonucleoprotein): ISO from OMIM; ISO from ClinVar PMID:25741868
